Organism: Saccharomyces cerevisiae S288C
Source: Saccharomyces Genome Database phenotype annotations

Genes whose perturbation gives this phenotype (1):
- RSP5 (NEDD4 family E3 ubiquitin-protein ligase): reduction of function, classical genetics PMID:24158909

Phenotype: resistance to chemicals: increased (N-(2-chlorobenzyl)-1-(2,5-dimethylphenyl)benzimidazole-5-carboxamide-1-(2,5-dimethylphenyl)-1H-benzo[d]imidazole-5-carboxamide))
Parent terms: is a resistance to chemicals: increased
